microRNA set: Cd44
Species: Mus musculus
Database: miEAA, NPInter mature

microRNAs (5):
mmu-miR-1199-5p, mmu-miR-1951, mmu-miR-30c-1-3p, mmu-miR-665-3p, mmu-miR-669e-5p
